# Lupus nephritis in systemic lupus erythematosus

Organism: Homo sapiens
Source: Harmonizome dataset GWAS Catalog SNP-Phenotype Associations
Set type: phenotype
Association: gene-phenotype associations by manual GWAS curation
Measurement: genetic association by data aggregation from genome-wide association and other genetic association studies

Genes (10):
- NIN (ninein)
- SLC5A11 (solute carrier family 5 member 11)
- ARMH4 (armadillo like helical domain containing 4)
- CCDC38 (coiled-coil domain containing 38)
- HIVEP3 (HIVEP zinc finger 3)
- TSBP1 (testis expressed basic protein 1)
- PRPF18 (pre-mRNA processing factor 18)
- CRB1 (crumbs cell polarity complex component 1)
- KIZ (kizuna centrosomal protein)
- HCG27 (HLA complex group 27)

Link: https://www.ebi.ac.uk/gwas/search?query=Lupus nephritis in systemic lupus erythematosus
